Transcription factor: DRGX (dorsal root ganglia homeobox)
Species: Homo sapiens
Database: ChEA3 tissue library, ovary
Content: genes co-expressed with the factor in samples of this tissue

Co-expressed genes (300):
EEF1A2, RPSAP53, CTD-2576F9.1, CTD-2086L14.1, NME1-NME2, TRIM37, PSMD6, GATA3, HPDL, RPL8, PSD2, CRH, RPSAP17, CLPSL2, TPSP2, IRX2-DT, RPS2, CYP4F22, SLC52A2, RP11-64K12.1, FAM131C, DUSP13B, HEATR6, NICOL1, CIB3,
RPS24P8, TRBV20OR9-2, UBE2SP2, DCLRE1B, ACOT4, NME2, LIN7A, FOXI1, KRT18P28, RTN4RL1, SPATA2L, RPSAP8, RPL13P12, HSPB1P2, AC019050.1, OR5H4P, LRRC10B, CYCSP39, KLF17P2, KRT18, RPSAP19, RP11-745A24.2, MANEAL, PHLDA2, VGF,
MRPL41, CHLSN, IRX2, PPDPF, PPIAP14, G6PD, RPSAP5, ATP5F1AP2, PRDX1P1, EIF4A1P4, PPM1D, NME1, CTC-550B14.1, AC004129.9, BCAS2, RPSAP39, RP11-324J13.1, RPL7AP66, RPSAP43, RPSAP14, RPSAP66, EIF4A1P2, RP11-514P8.7, HSPB1P1, SNRNP25,
RPL7AP25, RP11-646D13.1, MRPL35P2, NHP2, NMB, RP11-630I5.1, RAD51C, RP11-77O7.1, RPSAP29, AC007365.4, RPSAP15, RPL7AP11, SPTSSA, MRPS2, MCCC2, PAXX, RPL12P10, TPD52L2, RP11-307I2.1, RPS2P55, RP11-79L9.2, RPL7AP58, ANKRD63, DBNDD1, RPL4P2,
RP11-107F6.4, MSRB2, KRT18P10, RPSAP10, MACROD1, RPL13, AC073900.4, CEP15, RPL7AP6, PHB1P20, RPL7AP4, SFXN1, PHB1P3, AC073072.7, RPS6KB1, PHB1, RNFT1P3, SMARCD2, SULT2B1, MAOB, PPIF, RPL36AP39, CDK7P1, IRX4, RPSAP3,
MRPL4, KRT18P68, BZW2, KRT18P25, RP4-641G12.4, SPMAP2, RP11-133K1.1, PPIAP23, RPL23AP48, CDT1, B4GALNT1, CHMP1A, BOLA1, SRM, PPIAL4A, NAP1L1P3, GRB2, PPIAP31, H2AJ, EEF1D, RPL9P31, IMPDH2, GJC3, TACO1, BATF,
SLC25A5P6, RPS15AP40, OSBPL9P5, MPV17L2, RP11-79P5.3, RPSAP47, INAFM1, HCN2, RP11-184C23.1, NHP2P2, KRT8P11, VTI1B, EEF1GP1, RP11-5P18.10, RPSAP32, SPTSSB, RRS1, UBE2HP1, RPL7AP30, TRAP1, THOC7, AC104843.3, KRT8P8, RPS17P2, RPL13P,
AIMP2, NABP2, RPL10P15, TOMM40, RP11-621K7.1, RPSAP46, RPLP0, TIMP4, RPSAP45, RPS2P7, ATP5F1E, OXA1L, RPS8P10, EMC8, RAB1B, EIF4A1P10, PFDN4, ELF5, GALK1, RP11-10G12.1, GNGT2, KRT18P39, CYC1, RILP, CH17-478G19.2,
CS, CCDC86, MPDU1, RPSAP49, KRT32, EEF2, RPL4P1, RPL23AP96, PHB1P11, RPSAP4, ZG16B, UQCRFS1P1, RPL18P11, RPS17P13, PRR7, RPL12P19, SYT12, RPS15P5, DCTPP1, RP11-983G14.3, GPRIN1, RPS7P14, CTD-2311A18.1, TMEM52, CCDC85B,
PA2G4, RPSAP76, PXN, LKAAEAR1, RP11-73M18.2, GRWD1, RPL24P2, RPL7AP57, RPL7A, PSMC3, RUVBL2, COX5A, RP11-183G22.1, WDR77, RP11-448N11.2, RPSAP7, PSMC1P1, RPS2P48, PRMT5, G6PC3, RPS10P27, KB-1683C8.1, RP11-507E23.1, GAPDH, RASGEF1C,
EEF1B2P4, SP6, MRPL9, UGT1A8, KRT18P19, NHERF1, NTRK2, AP1S1, RPL18, METTL1, CDC20P1, PKMYT1, ADK, UBE2S, C19orf73, RP11-343C2.11, UFSP1, CGB3, RPL36AP29, RPL12P41, RPL36AP45, HS6ST3, RP11-432N13.2, SLX9, NACA3P,
PIAS3, CTD-2073O6.1, HMBS, CLTB, KRT18P47, PEMT, DNLZ, MAFA, AKT1S1, YIF1A, KRT18P50, KRT18P35, ST6GALNAC4, FZD9, BTF3P8, PHF19, RPL23AP37, NLRP10, H2AX, ATP5MC2, MMP17, RPL35P1, AP2S1, STUB1, MLH1
